Structure: ear (part 1 of 3)
Species: Mus musculus
Database: Alliance of Genome Resources curated wild-type expression
Identifier: EMAPA:16193
Parent terms: is a sensory organ; part of head; part of auditory system
Child terms with annotated genes: inner ear (2728); outer ear (122); middle ear (951); ear epithelium (449); ear mesenchyme (157); auditory bulla (1)
Aspect: anatomical structure
Further genes annotated only to more specific terms: 1576

Genes expressed here (1615):
- Ube2g2: (TS22, RNA in situ) PMID:14681479
- Plod2: (TS22, RNA in situ) PMID:14681479
- Rnaset2b: (TS22, RNA in situ) PMID:14681479
- Tmem50b: (TS22, RNA in situ) PMID:14681479
- Tubb4a (tubulin, beta 4A class IVA): (TS22, RNA in situ) PMID:14681479
- Uqcr11 (ubiquinol-cytochrome c reductase, complex III subunit XI): (TS22, RNA in situ) PMID:14681479
- Spag5: (TS22, RNA in situ) PMID:14681479
- Hkdc1: (TS22, RNA in situ) PMID:14681479
- Apbb1: (TS22, RNA in situ) PMID:14681479
- Plp1: (TS22, RNA in situ) PMID:14681479
- Pde7b: (TS22, RNA in situ) PMID:14681479
- Fubp3 (far upstream element (FUSE) binding protein 3): (TS22, RNA in situ) PMID:14681479
- Chsy1: (TS22, RNA in situ) PMID:14681479
- Cdh5 (cadherin 5): (TS22, RNA in situ) PMID:14681479
- Nr0b2: (TS27, RNA in situ) PMID:15618518
- Papss1: (TS22, RNA in situ) PMID:14681479
- St8sia1: (TS22, RNA in situ) PMID:14681479
- Mthfs: (TS22, RNA in situ) PMID:14681479
- Adcy8: (TS22, RNA in situ) PMID:14681479
- Nfia: (TS22, RNA in situ) PMID:14681479; (TS21, RNA in situ) PMID:15618518
- St6galnac4: (TS22, RNA in situ) PMID:14681479
- Wars2: (TS22, RNA in situ) PMID:14681479
- Smc2: (TS22, RNA in situ) PMID:14681479
- C1galt1: (TS22, RNA in situ) PMID:14681479
- Per1: (TS21, RNA in situ) PMID:15618518
- Snai1: (TS22, RNA in situ) PMID:14681479
- Hey1: (TS21, RNA in situ) PMID:15618518; (TS27, RNA in situ) PMID:15618518
- Rbm4: (TS22, RNA in situ) PMID:14681479
- Cyp24a1: (TS22, RNA in situ) PMID:14681479
- Pdk1: (TS22, RNA in situ) PMID:14681479
- Galnt9: (TS22, RNA in situ) PMID:14681479
- Ephb2: (TS22, RNA in situ) PMID:14681479
- Med14 (mediator complex subunit 14): (TS22, RNA in situ) PMID:14681479
- Gm20186: (TS22, RNA in situ) PMID:14681479
- Aldh7a1: (TS22, RNA in situ) PMID:14681479
- Bbx: (TS27, RNA in situ) PMID:15618518
- Abcc5: (TS22, RNA in situ) PMID:14681479
- Islr2: (TS22, RNA in situ) PMID:14681479
- Dnm3os: (TS21, knock-in reporter) PMID:18985749
- Gabrb1: (TS22, RNA in situ) PMID:14681479
- Acss2 (acyl-CoA synthetase short-chain family member 2): (TS22, RNA in situ) PMID:14681479
- Mir200b: (TS23, RNA in situ) PMID:21267068
- Map2k1: (TS22, RNA in situ) PMID:14681479
- Kif5b: (TS22, RNA in situ) PMID:14681479
- Slc26a7: (TS22, RNA in situ) PMID:14681479
- Ywhae: (TS22, RNA in situ) PMID:14681479
- Lap3 (leucine aminopeptidase 3): (TS22, RNA in situ) PMID:14681479
- Inpp5j: (TS22, RNA in situ) PMID:14681479
- Rbbp4: (TS22, western) PMID:12376095
- Smad1 (SMAD family member 1): (TS22, RNA in situ) PMID:14681479
- Ivd: (TS22, RNA in situ) PMID:14681479
- Gtf3c2: (TS22, RNA in situ) PMID:14681479
- Inpp4b: (TS22, RNA in situ) PMID:14681479
- Ugt2b34: (TS22, RNA in situ) PMID:14681479
- Trappc10: (TS22, RNA in situ) PMID:14681479
- Tnni3: (TS22, RNA in situ) PMID:14681479
- Ganab: (TS22, RNA in situ) PMID:14681479
- Syt13: (TS22, RNA in situ) PMID:14681479
- Myl4: (TS17, RNA in situ) PMID:26238476
- Cdh13: (TS22, RNA in situ) PMID:14681479
- Ptprm: (TS22, RNA in situ) PMID:14681479
- Cox7c: (TS22, RNA in situ) PMID:14681479
- Dazap1: (TS22, RNA in situ) PMID:14681479
- Cped1: (TS23, RNA in situ) PMID:21267068
- Sgsm3 (small G protein signaling modulator 3): (TS23, RNA in situ) PMID:21267068
- Guk1: (TS22, RNA in situ) PMID:14681479
- Epha5: (TS22, RNA in situ) PMID:14681479
- Adsl: (TS22, RNA in situ) PMID:14681479
- Chrnb2 (cholinergic receptor nicotinic beta 2 subunit): (TS22, RNA in situ) PMID:14681479
- Twf1: (TS22, RNA in situ) PMID:14681479
- Pax1: (TS21, RNA in situ) PMID:15618518
- Bdnf: (TS22, RNA in situ) PMID:14681479
- Cstb: (TS22, RNA in situ) PMID:14681479
- Pds5a (PDS5 cohesin associated factor A): (TS22, RNA in situ) PMID:14681479
- Fdps: (TS22, RNA in situ) PMID:14681479
- Tcf12: (TS22, RNA in situ) PMID:14681479
- Zdhhc2: (TS21, RNA in situ) PMID:15618518
- Sox2: (TS27, RNA in situ) PMID:15618518; (TS22, RNA in situ) PMID:14681479
- Nkx6-3: (TS27, RNA in situ) PMID:15618518
- Map4k3: (TS22, RNA in situ) PMID:14681479
- AI606473: (TS22, RNA in situ) PMID:14681479
- Patz1: (TS22, RNA in situ) PMID:14681479
- Pygl: (TS22, RNA in situ) PMID:14681479
- Me2: (TS22, RNA in situ) PMID:14681479
- Mapk13: (TS23, RNA in situ) PMID:21267068
- Acp1: (TS22, RNA in situ) PMID:14681479
- Rnf128: (TS22, RNA in situ) PMID:14681479
- Creb3: (TS27, RNA in situ) PMID:15618518; (TS21, RNA in situ) PMID:15618518
- Mycn: (TS19, knock-in reporter) PMID:24397388; (TS17, RNA in situ) PMID:21448975; 2 more
- Ndp: (TS22, RNA in situ) PMID:8789439; (TS20, RNA in situ) PMID:8789439; 1 more
- Fgfr3: (TS22, RNA in situ) PMID:14681479
- Hsd17b12: (TS22, RNA in situ) PMID:14681479
- Rbm11: (TS22, RNA in situ) PMID:14681479
- Uox: (TS22, RNA in situ) PMID:14681479
- Pax7: (TS22, RNA in situ) PMID:14681479
- Cxcl2: (TS22, immunohistochemistry) PMID:11444905
- Haus6: (TS22, RNA in situ) PMID:14681479
- Zfp740: (TS21, RNA in situ) PMID:15618518
- Soat1: (TS22, RNA in situ) PMID:14681479
- Ca8: (TS22, RNA in situ) PMID:14681479
- Ryk: (TS22, RNA in situ) PMID:14681479
- Fkbp3: (TS22, RNA in situ) PMID:14681479
- Nr2f6: (TS21, RNA in situ) PMID:15618518; (TS27, RNA in situ) PMID:15618518; 1 more
- Hgd: (TS22, RNA in situ) PMID:14681479
- Acsl5: (TS22, RNA in situ) PMID:14681479
- Atp5f1a: (TS22, RNA in situ) PMID:14681479
- Cyp39a1: (TS22, RNA in situ) PMID:14681479
- Pck2: (TS22, RNA in situ) PMID:14681479
- St3gal1: (TS22, RNA in situ) PMID:14681479
- Dclk2: (TS22, RNA in situ) PMID:14681479
- Wnk1: (TS22, RNA in situ) PMID:14681479
- Trhr: (TS22, RNA in situ) PMID:14681479
- Rorc: (TS21, RNA in situ) PMID:15618518
- Cavin1: (TS27, RNA in situ) PMID:15618518
- Cad: (TS22, RNA in situ) PMID:14681479
- Pank4: (TS22, RNA in situ) PMID:14681479
- Mmp17: (TS28, knock-in reporter)
- Msx2: (TS21, RNA in situ) PMID:15618518
- Cic: (TS21, RNA in situ) PMID:15618518
- Nos1: (TS22, RNA in situ) PMID:14681479
- Itsn1: (TS22, RNA in situ) PMID:14681479
- Cpe: (TS22, RNA in situ) PMID:14681479
- Sat1: (TS22, RNA in situ) PMID:14681479
- Nfix: (TS22, RNA in situ) PMID:14681479
- Clybl: (TS22, RNA in situ) PMID:14681479
- Idh1: (TS22, RNA in situ) PMID:14681479
- Flot1: (TS22, RNA in situ) PMID:14681479
- Wnt4: (TS22, RNA in situ) PMID:14681479
- Kit: (TS17, RNA in situ) PMID:26238476
- Cdon (cell adhesion associated, oncogene regulated): (TS19, RNA in situ) PMID:10974670
- Runx2: (TS22, RNA in situ) PMID:14681479
- Hoxa13 (homeobox A13): (TS21, RNA in situ) PMID:15618518
- Eno1: (TS22, RNA in situ) PMID:14681479
- Tead2: (TS21, RNA in situ) PMID:15618518
- Ttyh1: (TS22, RNA in situ) PMID:14681479
- mt-Atp6: (TS22, RNA in situ) PMID:14681479
- Man2b1: (TS22, RNA in situ) PMID:14681479
- Nuf2: (TS22, RNA in situ) PMID:14681479
- Myt1: (TS21, RNA in situ) PMID:15618518
- Lrp6: (TS22, RNA in situ) PMID:14681479
- Ifnar1: (TS22, RNA in situ) PMID:14681479
- Fzd1: (TS22, RNA in situ) PMID:14681479
- Nr2f1: (TS27, RNA in situ) PMID:15618518; (TS21, RNA in situ) PMID:15618518
- Marcksl1: (TS22, RNA in situ) PMID:14681479
- Zfp423: (TS22, RNA in situ) PMID:14681479
- Nr2c1: (TS21, RNA in situ) PMID:15618518
- Wnt5a: (TS22, RNA in situ) PMID:14681479
- Tle5: (TS22, RNA in situ) PMID:14681479
- Ckmt1: (TS22, RNA in situ) PMID:14681479
- Calm1: (TS22, RNA in situ) PMID:14681479
- Adcy7 (adenylate cyclase 7): (TS22, RNA in situ) PMID:14681479
- Jazf1: (TS17, RNA in situ) PMID:26238476
- Cntn1: (TS22, RNA in situ) PMID:14681479
- Pi4ka: (TS22, RNA in situ) PMID:14681479
- Id3: (TS17, RNA in situ) PMID:26238476
- Echs1: (TS22, RNA in situ) PMID:14681479
- Os9: (TS22, RNA in situ) PMID:14681479
- Tm7sf3: (TS22, RNA in situ) PMID:14681479
- Csnk2a2: (TS22, RNA in situ) PMID:14681479
- Gstm5: (TS22, RNA in situ) PMID:14681479
- Pds5b: (TS22, RNA in situ) PMID:14681479
- Arid3b: (TS21, RNA in situ) PMID:15618518
- Cnih2: (TS22, RNA in situ) PMID:14681479
- Enpp2: (TS20, RNA in situ) PMID:17366625; (TS22, RNA in situ) PMID:14681479
- Ntf3: (TS22, RNA in situ) PMID:14681479; (TS21, knock-in reporter) PMID:8922422
- Ctps2: (TS22, RNA in situ) PMID:14681479
- Plcd1 (phospholipase C, delta 1): (TS22, RNA in situ) PMID:14681479
- Copg1: (TS22, RNA in situ) PMID:14681479
- Hmx3: (TS19, RNA in situ) PMID:9389661; (TS21, RNA in situ) PMID:15618518; 2 more
- Gfi1: (TS26, RT-PCR) PMID:15254021; (TS22, RNA in situ) PMID:14681479; 1 more
- Krt5: (TS28, western) PMID:23911870
- Acss1: (TS22, RNA in situ) PMID:14681479
- Atp2b3: (TS22, RNA in situ) PMID:14681479
- Maob: (TS22, RNA in situ) PMID:14681479
- Pgrmc1: (TS22, RNA in situ) PMID:14681479
- Phgdh: (TS22, RNA in situ) PMID:14681479
- Anp32a: (TS22, RNA in situ) PMID:14681479
- Arhgap5: (TS22, RNA in situ) PMID:14681479
- Pold3: (TS22, RNA in situ) PMID:14681479
- Fgf9: (TS22, RNA in situ) PMID:14681479
- Clu: (TS22, RNA in situ) PMID:14681479
- Zfp788: (TS22, RNA in situ) PMID:14681479
- Chrm3 (cholinergic receptor, muscarinic 3, cardiac): (TS22, RNA in situ) PMID:14681479
- Cxcl12: (TS22, RNA in situ) PMID:14681479
- Pde4b: (TS22, RNA in situ) PMID:14681479
- Nfs1: (TS22, RNA in situ) PMID:14681479
- Tbx1: (TS23, RNA in situ) PMID:11412027
- Acaa1a: (TS22, RNA in situ) PMID:14681479
- Ephb1 (Eph receptor B1): (TS22, RNA in situ) PMID:14681479
- Elk1: (TS22, RNA in situ) PMID:14681479
- Ghrl: (TS22, RNA in situ) PMID:14681479
- Gabrb2: (TS22, RNA in situ) PMID:14681479
- Per2: (TS22, RNA in situ) PMID:14681479
- Cdh9: (TS22, RNA in situ) PMID:14681479
- Csnk2a1: (TS22, RNA in situ) PMID:14681479
- Ezr: (TS22, RNA in situ) PMID:14681479
- Ccn1: (TS22, RNA in situ) PMID:14681479
- Nsd1: (TS27, RNA in situ) PMID:15618518
- G3bp1: (TS22, RNA in situ) PMID:14681479
- Kdm1b: (TS22, RNA in situ) PMID:14681479
- Cryzl1: (TS22, RNA in situ) PMID:14681479
- Pola2: (TS22, RNA in situ) PMID:14681479
- P4hb: (TS22, RNA in situ) PMID:14681479
- Msto1: (TS22, RNA in situ) PMID:14681479
- Syt5: (TS22, RNA in situ) PMID:14681479
- Pcbp3: (TS22, RNA in situ) PMID:14681479
- Son: (TS22, RNA in situ) PMID:14681479
- Fgf11: (TS22, RNA in situ) PMID:14681479
- Rrm2b: (TS22, RNA in situ) PMID:14681479
- Tcf20: (TS21, RNA in situ) PMID:15618518; (TS27, RNA in situ) PMID:15618518
- Xbp1 (X-box binding protein 1): (TS21, RNA in situ) PMID:15618518
- Nr1d2: (TS22, RNA in situ) PMID:14681479
- Cldn8: (TS22, RNA in situ) PMID:14681479
- Cer1: (TS22, RNA in situ) PMID:14681479
- Bdh2: (TS22, RNA in situ) PMID:14681479
- Negr1 (neuronal growth regulator 1): (TS21, RNA in situ) PMID:39349721; (TS22, RNA in situ) PMID:14681479
- Kif11: (TS22, RNA in situ) PMID:14681479
- Atp8a1: (TS22, RNA in situ) PMID:14681479
- Dlx3: (TS22, RNA in situ) PMID:14681479
- Mdh1: (TS22, RNA in situ) PMID:14681479
- Pcx: (TS22, RNA in situ) PMID:14681479
- Phox2a: (TS27, RNA in situ) PMID:15618518; (TS21, RNA in situ) PMID:15618518
- Cdkn1a: (TS22, RNA in situ) PMID:14681479
- Tsc22d1: (TS22, RNA in situ) PMID:14681479
- Bmp5: (TS28, northern) PMID:7958439
- Lpar1: (TS20, RNA in situ) PMID:18924241
- Got2: (TS22, RNA in situ) PMID:14681479
- Pold1: (TS22, RNA in situ) PMID:14681479
- Myo6: (TS24, RT-PCR) PMID:15254021; (TS26, RT-PCR) PMID:15254021
- Inpp5a: (TS22, RNA in situ) PMID:14681479
- Dlx5: (TS21, RNA in situ) PMID:15618518; (TS22, RNA in situ) PMID:14681479; 2 more
- Apcdd1: (TS19, RNA in situ) PMID:15465500
- Ptbp2: (TS22, RNA in situ) PMID:14681479
- Slc39a14: (TS22, RNA in situ) PMID:14681479
- Taf1: (TS21, RNA in situ) PMID:15618518; (TS27, RNA in situ) PMID:15618518
- Smpd3: (TS22, RNA in situ) PMID:14681479
- Apobec3: (TS22, RNA in situ) PMID:14681479
- Iars1: (TS22, RNA in situ) PMID:14681479
- Plcl2: (TS22, RNA in situ) PMID:14681479
- Pklr (pyruvate kinase liver and red blood cell): (TS22, RNA in situ) PMID:14681479
- Pts: (TS22, RNA in situ) PMID:14681479
- Spred2: (TS17, knock-in reporter) PMID:20882678; (TS20, knock-in reporter) PMID:20882678; 2 more
- Elf2: (TS22, RNA in situ) PMID:14681479
- Dlx6: (TS22, RNA in situ) PMID:14681479; (TS21, RNA in situ) PMID:15618518
- Mllt3: (TS23, RNA in situ) PMID:21267068
- Bdh1: (TS22, RNA in situ) PMID:14681479
- Amd2: (TS22, RNA in situ) PMID:14681479
- Ramp2: (TS17, RNA in situ) PMID:26238476
- Cdh10: (TS22, RNA in situ) PMID:14681479
- Bckdha: (TS22, RNA in situ) PMID:14681479
- Runx3 (runt related transcription factor 3): (TS21, RNA in situ) PMID:15618518; (TS17, RNA in situ) PMID:26238476; 1 more
- Msmo1: (TS22, RNA in situ) PMID:14681479
- Esr1 (estrogen receptor 1 (alpha)): (TS22, RNA in situ) PMID:14681479; (TS27, RNA in situ) PMID:15618518; 1 more
- Lhx8: (TS21, RNA in situ) PMID:15618518
- Foxd3: (TS22, RNA in situ) PMID:14681479; (TS21, RNA in situ) PMID:15618518; 1 more
- Ifngr2: (TS22, RNA in situ) PMID:14681479
- Ndufa1 (NADH:ubiquinone oxidoreductase subunit A1): (TS22, RNA in situ) PMID:14681479
- Cdc14a: (TS22, RNA in situ) PMID:14681479
- Rrm2: (TS22, RNA in situ) PMID:14681479
- Cask: (TS22, RNA in situ) PMID:14681479
- Peg3: (TS21, RNA in situ) PMID:15618518
- Smc4: (TS22, RNA in situ) PMID:14681479
- Snhg8: (TS22, RNA in situ) PMID:14681479
- Crtc2: (TS22, RNA in situ) PMID:14681479
- Rad54b: (TS22, RNA in situ) PMID:14681479
- Gsto1 (glutathione S-transferase omega 1): (TS22, RNA in situ) PMID:14681479
- Mesp1: (TS21, RNA in situ) PMID:15618518
- Ehmt2 (euchromatic histone lysine N-methyltransferase 2): (TS22, RNA in situ) PMID:14681479
- Acadm: (TS22, RNA in situ) PMID:14681479
- Tars3: (TS22, RNA in situ) PMID:14681479
- Syt11: (TS22, RNA in situ) PMID:14681479
- Zfp536 (zinc finger protein 536): (TS21, RNA in situ) PMID:15618518
- Ngfr: (TS22, RNA in situ) PMID:14681479
- Irx6: (TS21, RNA in situ) PMID:15618518
- Vdac2: (TS22, RNA in situ) PMID:14681479
- Suclg1: (TS22, RNA in situ) PMID:14681479
- Cldn11: (TS17, RNA in situ) PMID:26238476
- Fh1: (TS22, RNA in situ) PMID:14681479
- Acsl4: (TS22, RNA in situ) PMID:14681479
- Dpm1 (dolichyl-phosphate mannosyltransferase subunit 1, catalytic): (TS22, RNA in situ) PMID:14681479
- Etl4: (TS15, knock-in reporter) PMID:9706697; (TS19, knock-in reporter) PMID:9706697; 2 more
- Hnf4a: (TS22, RNA in situ) PMID:14681479
- Zfp207: (TS21, RNA in situ) PMID:15618518
- Alg2: (TS22, RNA in situ) PMID:14681479
- Plxnc1 (plexin C1): (TS22, RNA in situ) PMID:14681479
- Hoxa9: (TS27, RNA in situ) PMID:15618518; (TS21, RNA in situ) PMID:15618518
- Meis2: (TS22, RNA in situ) PMID:14681479; (TS21, RNA in situ) PMID:15618518
- Mtpn: (TS22, RNA in situ) PMID:14681479
- Fzd10: (TS22, RNA in situ) PMID:14681479
- Pafah1b1: (TS22, RNA in situ) PMID:14681479
- Hipk2: (TS22, RNA in situ) PMID:14681479
- Cbx1: (TS22, RNA in situ) PMID:14681479
- Gata3: (TS22, RNA in situ) PMID:14681479; (TS21, RNA in situ) PMID:15618518; 1 more
- Ndufb2: (TS22, RNA in situ) PMID:14681479
- Hmgn2 (high mobility group nucleosomal binding domain 2): (TS21, RNA in situ) PMID:15618518
- Cmpk1: (TS22, RNA in situ) PMID:14681479
- Lsamp: (TS22, RNA in situ) PMID:14681479; (TS21, RNA in situ) PMID:39349721
- Map3k14: (TS22, RNA in situ) PMID:14681479
- Pgam1 (phosphoglycerate mutase 1): (TS22, RNA in situ) PMID:14681479
- Ak2: (TS22, RNA in situ) PMID:14681479
- Smarca4: (TS22, RNA in situ) PMID:14681479; (TS21, RNA in situ) PMID:15618518
- Efna2: (TS22, RNA in situ) PMID:14681479
- Hk1: (TS22, RNA in situ) PMID:14681479
- Ptdss1 (phosphatidylserine synthase 1): (TS22, RNA in situ) PMID:14681479
- Plpp1: (TS22, RNA in situ) PMID:14681479
- Polr3h: (TS22, RNA in situ) PMID:14681479
- Hoxd3: (TS21, RNA in situ) PMID:15618518
- Pdha1: (TS22, RNA in situ) PMID:14681479
- Atp7b: (TS22, RNA in situ) PMID:14681479
- Slc4a8: (TS22, RNA in situ) PMID:14681479
- Aprt: (TS22, RNA in situ) PMID:14681479
- Hadha: (TS22, RNA in situ) PMID:14681479
- Cox5a: (TS22, RNA in situ) PMID:14681479
- Ugt1a6a: (TS22, RNA in situ) PMID:14681479
- Pcyt2: (TS22, RNA in situ) PMID:14681479
- Wnt7a: (TS22, RNA in situ) PMID:14681479
- Galnt18: (TS22, RNA in situ) PMID:14681479
- Trim62: (TS21, RNA in situ) PMID:15618518
- Rbbp7: (TS22, western) PMID:12376095
- Tbx4: (TS21, RNA in situ) PMID:15618518
- Zfp62: (TS21, RNA in situ) PMID:15618518
- Aire: (TS22, RNA in situ) PMID:14681479
- Acot1: (TS22, RNA in situ) PMID:14681479
- Pkia: (TS22, RNA in situ) PMID:14681479
- Ca3: (TS22, RNA in situ) PMID:14681479
- Ajuba: (TS21, RNA in situ) PMID:15618518
- Cox7a2l: (TS22, RNA in situ) PMID:14681479
- Adat1: (TS22, RNA in situ) PMID:14681479
- Ahr: (TS21, RNA in situ) PMID:15618518
- Fgf13: (TS22, RNA in situ) PMID:14681479
- Galm: (TS22, RNA in situ) PMID:14681479
- Gls: (TS22, RNA in situ) PMID:14681479
- Gas1: (TS22, RNA in situ) PMID:14681479
- Ssrp1: (TS27, RNA in situ) PMID:15618518; (TS21, RNA in situ) PMID:15618518
- Psat1: (TS22, RNA in situ) PMID:14681479
- Mycl: (TS27, RNA in situ) PMID:15618518
- Zfhx4: (TS21, RNA in situ) PMID:15618518
- Hspb8: (TS22, RNA in situ) PMID:14681479
- Sdha: (TS22, RNA in situ) PMID:14681479
- Fgf8: (TS22, RNA in situ) PMID:14681479
- Cux2: (TS21, RNA in situ) PMID:15618518
- Irx2: (TS22, RNA in situ) PMID:14681479
- Abcg4: (TS22, RNA in situ) PMID:14681479
- Pou6f1: (TS21, RNA in situ) PMID:15618518
- Kitl: (TS22, RNA in situ) PMID:14681479
- Mef2a: (TS27, RNA in situ) PMID:15618518
- Ghitm: (TS22, RNA in situ) PMID:14681479
- Zbtb18: (TS22, RNA in situ) PMID:14681479
- Uncx: (TS22, RNA in situ) PMID:14681479
- P4ha1: (TS22, RNA in situ) PMID:14681479
- Pycr1: (TS22, RNA in situ) PMID:14681479
- Phf21a: (TS27, RNA in situ) PMID:15618518
- Lss: (TS22, RNA in situ) PMID:14681479
- Ring1: (TS21, RNA in situ) PMID:15618518
- Comt: (TS22, RNA in situ) PMID:14681479
- Suclg2: (TS22, RNA in situ) PMID:14681479
- Fgf20: (TS22, RNA in situ) PMID:14681479
- Prdx1: (TS22, RNA in situ) PMID:14681479
- Abt1: (TS22, RNA in situ) PMID:14681479
- Arid1b: (TS22, RNA in situ) PMID:14681479
- Hsd11b2: (TS22, RNA in situ) PMID:14681479
- Esco2: (TS22, RNA in situ) PMID:14681479
- Tfap2b: (TS21, RNA in situ) PMID:15618518
- Mid2: (TS22, RNA in situ) PMID:14681479
- Mdh2: (TS22, RNA in situ) PMID:14681479
- Dlx1: (TS22, RNA in situ) PMID:14681479
- Lox: (TS22, RNA in situ) PMID:14681479
- Syncrip: (TS22, RNA in situ) PMID:14681479
- Foxp4 (forkhead box P4): (TS27, RNA in situ) PMID:15618518; (TS21, RNA in situ) PMID:15618518
- Dicer1: (TS22, RNA in situ) PMID:14681479
- Ak3: (TS22, RNA in situ) PMID:14681479
- S100b: (TS22, RNA in situ) PMID:14681479
- P3h4: (TS22, RNA in situ) PMID:14681479
- Parvb: (TS22, RNA in situ) PMID:14681479
- Esx1: (TS27, RNA in situ) PMID:15618518
- Hap1: (TS22, RNA in situ) PMID:14681479
- Uqcrc1: (TS22, RNA in situ) PMID:14681479
- Pde1c: (TS22, RNA in situ) PMID:14681479
- Ddx3x: (TS22, RNA in situ) PMID:14681479
- Mthfd1: (TS22, RNA in situ) PMID:14681479
- Cpd: (TS22, RNA in situ) PMID:14681479
- Col2a1: (TS20, immunohistochemistry) PMID:1879364
- Klf2: (TS22, RNA in situ) PMID:14681479
- Cyp1b1: (TS22, RNA in situ) PMID:14681479
- Drd2: (TS22, RNA in situ) PMID:14681479
- Hoxa2 (homeobox A2): (TS22, RNA in situ) PMID:14681479
- Gpd2: (TS22, RNA in situ) PMID:14681479
- Zbtb20: (TS22, RNA in situ) PMID:14681479; (TS21, RNA in situ) PMID:15618518
- Sgms1: (TS22, RNA in situ) PMID:14681479
- Btf3: (TS21, RNA in situ) PMID:15618518; (TS22, RNA in situ) PMID:14681479
- Ogt: (TS22, RNA in situ) PMID:14681479
- Pgk1: (TS22, RNA in situ) PMID:14681479
- Otx2: (TS21, RNA in situ) PMID:15618518; (TS27, RNA in situ) PMID:15618518; 2 more
- Tac1: (TS22, RNA in situ) PMID:14681479
- L1cam: (TS22, RNA in situ) PMID:14681479
- Wnt3: (TS22, RNA in situ) PMID:14681479
- Bhlhe22: (TS22, RNA in situ) PMID:14681479
- Sdhb: (TS22, RNA in situ) PMID:14681479
- A130014H13Rik: (TS17, RNA in situ) PMID:26238476
- Efna1: (TS22, RNA in situ) PMID:14681479
- Tmem131l: (TS22, RNA in situ) PMID:14681479
- B4galt6: (TS22, RNA in situ) PMID:14681479
- Crip2 (cysteine rich protein 2): (TS21, RNA in situ) PMID:15618518
- Pdhx: (TS22, RNA in situ) PMID:14681479
- Cpt1a: (TS22, RNA in situ) PMID:14681479
- Ndufa6: (TS22, RNA in situ) PMID:14681479
- Rpp25: (TS22, RNA in situ) PMID:14681479
- Bmi1: (TS22, RNA in situ) PMID:14681479
- Pld1: (TS22, RNA in situ) PMID:14681479
- Myo7a: (TS26, RT-PCR) PMID:15254021; (TS24, RT-PCR) PMID:15254021
- Arg1: (TS22, RNA in situ) PMID:14681479
- Idi1: (TS22, RNA in situ) PMID:14681479
- Tal1: (TS21, RNA in situ) PMID:15618518
- Slc13a2: (TS22, RNA in situ) PMID:14681479
- Mesp2: (TS21, RNA in situ) PMID:15618518
- Erg: (TS22, RNA in situ) PMID:14681479
- Cpt2: (TS22, RNA in situ) PMID:14681479
- Hmgn1: (TS22, RNA in situ) PMID:14681479
- Map2k4: (TS22, RNA in situ) PMID:14681479
- Avp: (TS22, RNA in situ) PMID:14681479
- Smim11: (TS22, RNA in situ) PMID:14681479
- Zbtb16: (TS22, RNA in situ) PMID:14681479
- Dars1: (TS22, RNA in situ) PMID:14681479
- Spdef: (TS22, RNA in situ) PMID:14681479
- Drg1: (TS22, RNA in situ) PMID:14681479
- Akr1b1 (aldo-keto reductase family 1 member B): (TS22, RNA in situ) PMID:14681479
- Sall2: (TS21, RNA in situ) PMID:15618518
- Fhl1: (TS22, RNA in situ) PMID:14681479
- Runx1t1: (TS22, RNA in situ) PMID:14681479
- Lmo4: (TS27, RNA in situ) PMID:15618518; (TS21, RNA in situ) PMID:15618518
- Gcnt1: (TS22, RNA in situ) PMID:14681479
- Ndufb3: (TS22, RNA in situ) PMID:14681479
- Mgat2 (mannoside acetylglucosaminyltransferase 2): (TS22, RNA in situ) PMID:14681479
- Bicral: (TS22, RNA in situ) PMID:14681479
- Hadh (hydroxyacyl-Coenzyme A dehydrogenase): (TS22, RNA in situ) PMID:14681479
- Cldn9: (TS17, RNA in situ) PMID:26238476
- Pla2g15: (TS22, RNA in situ) PMID:14681479
- Notch3 (notch 3): (TS22, RNA in situ) PMID:14681479; (TS19, RNA in situ) PMID:7918097
- Gnpnat1: (TS22, RNA in situ) PMID:14681479
- Slc14a1: (TS22, RNA in situ) PMID:14681479
- Cds1: (TS22, RNA in situ) PMID:14681479
- Dnajb9 (DnaJ heat shock protein family (Hsp40) member B9): (TS22, RNA in situ) PMID:14681479
- Txnrd1: (TS22, RNA in situ) PMID:14681479
- Fgf3: (TS17, RNA in situ) PMID:8631508; (TS22, RNA in situ) PMID:14681479
- Mcm5: (TS22, RNA in situ) PMID:14681479
- Epha7: (TS22, RNA in situ) PMID:14681479
- Dpf2: (TS21, RNA in situ) PMID:15618518; (TS22, RNA in situ) PMID:14681479
- Mthfd2: (TS22, RNA in situ) PMID:14681479
- Me3: (TS22, RNA in situ) PMID:14681479
- Gata5: (TS17, RNA in situ) PMID:26238476
- Pon1: (TS22, RNA in situ) PMID:14681479
- Sgpl1: (TS22, RNA in situ) PMID:14681479
- Vtn: (TS26, RNA in situ) PMID:7544171; (TS25, RNA in situ) PMID:7544171
- Birc5: (TS22, RNA in situ) PMID:14681479
- Tfap2a: (TS21, RNA in situ) PMID:15618518
- Arg2: (TS22, RNA in situ) PMID:14681479
- Gsta4: (TS22, RNA in situ) PMID:14681479
- P4ha3: (TS22, RNA in situ) PMID:14681479
- Uqcrh: (TS22, RNA in situ) PMID:14681479
- Sox5: (TS27, RNA in situ) PMID:15618518; (TS22, RNA in situ) PMID:14681479
- Dhcr24: (TS22, RNA in situ) PMID:14681479
- Zscan21: (TS21, RNA in situ) PMID:15618518
- Rxra: (TS21, RNA in situ) PMID:15618518
- Pla2g4e: (TS22, RNA in situ) PMID:14681479
- Tab2: (TS22, RNA in situ) PMID:14681479
- Pde4a: (TS22, RNA in situ) PMID:14681479
- Gsn (gelsolin): (TS22, RNA in situ) PMID:14681479
- Adcy2: (TS22, RNA in situ) PMID:14681479
- Dpysl4: (TS22, RNA in situ) PMID:14681479
- Mgst3 (microsomal glutathione S-transferase 3): (TS22, RNA in situ) PMID:14681479
- Sdhd: (TS22, RNA in situ) PMID:14681479
- Sfn: (TS22, RNA in situ) PMID:14681479
- Pou3f1: (TS22, RNA in situ) PMID:14681479
- Ube2k: (TS22, RNA in situ) PMID:14681479
- Dach2: (TS23, RNA in situ) PMID:21267068
- Dusp14: (TS22, RNA in situ) PMID:14681479
- Cdk4: (TS22, RNA in situ) PMID:14681479
- Agk: (TS22, RNA in situ) PMID:14681479
- Bub1: (TS22, RNA in situ) PMID:14681479
- Gcat: (TS22, RNA in situ) PMID:14681479
- Impa2: (TS22, RNA in situ) PMID:14681479
- Bmp4: (TS22, RNA in situ) PMID:14681479; (TS17, RNA in situ) PMID:26238476; 1 more
- Slc38a10: (TS22, RNA in situ) PMID:14681479
- Glud1 (glutamate dehydrogenase 1): (TS22, RNA in situ) PMID:14681479
- Fgf2: (TS22, RNA in situ) PMID:14681479
- Idh3b: (TS22, RNA in situ) PMID:14681479
- Kifc2: (TS22, RNA in situ) PMID:14681479
- Aldh3b2: (TS22, RNA in situ) PMID:14681479
- Gsc: (TS22, RNA in situ) PMID:14681479
- Cndp1: (TS22, RNA in situ) PMID:14681479
- Uhrf2: (TS21, RNA in situ) PMID:15618518
- Id1: (TS21, RNA in situ) PMID:15618518
- Apba2: (TS22, RNA in situ) PMID:14681479
- Nfrkb: (TS22, RNA in situ) PMID:14681479
- Nmrk1: (TS22, RNA in situ) PMID:14681479
- Hoxd11: (TS21, RNA in situ) PMID:15618518
- Cops5: (TS21, RNA in situ) PMID:15618518; (TS27, RNA in situ) PMID:15618518
- Atp2b1: (TS22, RNA in situ) PMID:14681479
- Meis1: (TS21, RNA in situ) PMID:15618518; (TS17, RNA in situ) PMID:26238476
- Bmpr1a: (TS22, RNA in situ) PMID:14681479
- Gas5: (TS22, RNA in situ) PMID:14681479
- Rxrg: (TS21, RNA in situ) PMID:15618518; (TS22, RNA in situ) PMID:14681479
- Slc22a17: (TS22, RNA in situ) PMID:14681479
- Minpp1 (multiple inositol polyphosphate histidine phosphatase 1): (TS22, RNA in situ) PMID:14681479
- Lmo7: (TS19, RNA in situ) PMID:19035355
- Trim2: (TS21, RNA in situ) PMID:15618518; (TS27, RNA in situ) PMID:15618518
- Slc39a3: (TS22, RNA in situ) PMID:14681479
- Crabp1: (TS22, RNA in situ) PMID:14681479
- Glul: (TS22, RNA in situ) PMID:14681479
- Gnpat: (TS22, RNA in situ) PMID:14681479
- Rnf11: (TS22, RNA in situ) PMID:14681479
- Plcb4: (TS22, RNA in situ) PMID:14681479
- Fzd7 (frizzled class receptor 7): (TS17, RNA in situ) PMID:26238476; (TS22, RNA in situ) PMID:14681479
- Nkx1-2: (TS21, RNA in situ) PMID:15618518; (TS27, RNA in situ) PMID:15618518
- Aff4: (TS22, RNA in situ) PMID:14681479
- Pcsk1n: (TS22, RNA in situ) PMID:14681479
- Pou3f2 (POU domain, class 3, transcription factor 2): (TS27, RNA in situ) PMID:15618518; (TS21, RNA in situ) PMID:15618518
- Gpi1 (glucose-6-phosphate isomerase 1): (TS22, RNA in situ) PMID:14681479
- Neurod6: (TS27, RNA in situ) PMID:15618518; (TS21, RNA in situ) PMID:15618518; 1 more
- Ldha: (TS22, RNA in situ) PMID:14681479
- Dusp1: (TS22, RNA in situ) PMID:14681479
- Cerk: (TS22, RNA in situ) PMID:14681479
- Atp6v0a1 (ATPase, H+ transporting, lysosomal V0 subunit A1): (TS22, RNA in situ) PMID:14681479
- Ptges: (TS22, RNA in situ) PMID:14681479
- Ptpru: (TS22, RNA in situ) PMID:14681479
- Rfc1: (TS21, RNA in situ) PMID:15618518
- Sgk3: (TS22, RNA in situ) PMID:14681479
- Etfa: (TS22, RNA in situ) PMID:14681479
- Gdi2: (TS22, RNA in situ) PMID:14681479
- Ntm: (TS22, RNA in situ) PMID:14681479
- Srebf1: (TS22, RNA in situ) PMID:14681479
- Mgp (matrix Gla protein): (TS22, RNA in situ) PMID:14681479
- Ehhadh: (TS22, RNA in situ) PMID:14681479
- Penk: (TS22, RNA in situ) PMID:14681479
- Elovl5: (TS22, RNA in situ) PMID:14681479
- Prpf40a: (TS22, RNA in situ) PMID:14681479
- Esrrg: (TS27, RNA in situ) PMID:15618518
- Slc25a3: (TS22, RNA in situ) PMID:14681479
- Ndn: (TS22, RNA in situ) PMID:14681479
- Mapk3 (mitogen-activated protein kinase 3): (TS14, immunohistochemistry) PMID:12925581; (TS15, immunohistochemistry) PMID:12925581; 1 more
